Pericytes, Muller glia
Gallus gallus, singleCellBase

Papers: Gene regulatory networks controlling vertebrate retinal regeneration
Tissue: Muller glia

Markers, PMID 33004674 (3):
ACTA2 KCNJ8 PDGFRB
